GO term: orotidine-5'-phosphate decarboxylase activity
Species: Candidozyma auris
Database: Gene Ontology annotations
Description: Catalysis of the reaction: H+ + orotidine 5'-phosphate = CO2 + UMP.
Identifier: GO:0004590
Parent terms: is a carboxy-lyase activity
Aspect: molecular function
Evidence codes: IEA electronic annotation

Genes annotated directly (1):
- CJI97_003384: enables, IEA
